Gene set: CEPHAPIRIN SODIUM
Species: Homo sapiens
Database: Harmonizome dataset DGIdb Drug Targets 2026
Link: https://dgidb.org/results?searchType=drug&searchTerms=CEPHAPIRIN SODIUM
Set type: drug
Association: protein-drug associations by data aggregation and curation
Measurement: association by data aggregation

Genes (13):
- L3MBTL1 (L3MBTL histone methyl-lysine binding protein 1)
- TDP1 (tyrosyl-DNA phosphodiesterase 1)
- GLS (glutaminase)
- WRN (WRN RecQ like helicase)
- MPHOSPH8 (M-phase phosphoprotein 8)
- POLH (DNA polymerase eta)
- APEX1 (apurinic/apyrimidinic endodeoxyribonuclease 1)
- POLB (DNA polymerase beta)
- POLI (DNA polymerase iota)
- POLK (DNA polymerase kappa)
- BAZ2B (bromodomain adjacent to zinc finger domain 2B)
- KDM4A (lysine demethylase 4A)
- EHMT2 (euchromatic histone lysine methyltransferase 2)
